# arginine-tRNA ligase activity

Organism: Homo sapiens
Source: Gene Ontology annotations
Aspect: molecular function
Evidence codes: EXP inferred from experiment; IBA biological aspect of ancestor; IDA direct assay; IEA electronic annotation; IMP mutant phenotype; NAS non-traceable author statement; TAS traceable author statement

Catalysis of the reaction: ATP + L-arginine + tRNA(Arg) = AMP + diphosphate + L-arginyl-tRNA(Arg).

Genes annotated directly (3):
- DALRD3 (DALR anticodon binding domain containing 3): enables, IEA
- RARS1 (arginyl-tRNA synthetase 1): enables, EXP PMID:16055448; IDA PMID:25288775; TAS; IEA; 1 more
- RARS2 (arginyl-tRNA synthetase 2, mitochondrial): enables, IMP PMID:17847012; TAS; IEA; IBA

Complexes and other annotated entities (1):
- Multiaminoacyl-tRNA synthetase complex: enables, NAS PMID:32644155

Identifier: GO:0004814
Synonyms: arginyl-tRNA synthetase activity
Parent terms: is a aminoacyl-tRNA ligase activity
